interstitial lung disease 2
Rattus norvegicus, Rat Genome Database disease ontology annotations

An interstitial lung disease pulmonary fibrosis that is characterized by scarring of the lung and that has material basis in heterozygous mutation in the SFTPA2 gene on chromosome 10q22.

Identifier: DOID:0060971
Synonyms: ILD2
Parent terms: is a autosomal dominant disease; is a interstitial lung disease
Evidence codes: ISO sequence orthology

Genes annotated directly (6):
- Abca3 (ATP binding cassette subfamily A member 3): ISO from ClinVar PMID:18024538
- Il1rn (interleukin 1 receptor antagonist): ISO from ClinVar PMID:16199547
- Muc5b (mucin 5B, oligomeric mucus/gel-forming): ISO from ClinVar PMID:25741868 | susceptibility, ISO from OMIM
- Sftpa1 (surfactant protein A1): ISO from ClinVar PMID:25741868
- Sftpc (surfactant protein C): ISO from ClinVar PMID:15039969
- Tert (telomerase reverse transcriptase): ISO from ClinVar PMID:15814878

Genes annotated directly: ISO from ClinVar (7):
- Mmp19 (matrix metallopeptidase 19)
- Hps4 (HPS4, biogenesis of lysosomal organelles complex 3 subunit 2)
- Ctc1 (CST telomere replication complex component 1)
- Dtnbp1 (dystrobrevin binding protein 1)
- Lama3 (laminin subunit alpha 3)
- Mmp1 (matrix metallopeptidase 1)
- Rtkn2 (rhotekin 2)
